Organism: Homo sapiens
Source: miEAA, miRBase Seed family mature

microRNAs (2):
- hsa-miR-328-5p
- hsa-miR-6885-5p

microRNA set: GGGGGGC
